GO term: proximal/distal pattern formation involved in metanephric nephron development
Species: Macaca mulatta
Database: Gene Ontology annotations
Description: The regionalization process in which specific areas of cell differentiation are determined along a proximal/distal axis of a nephron in the metanephros. The proximal/distal axis is defined by a line that runs from the center of the kidney (proximal end) outward (distal end).
Identifier: GO:0072272
Synonyms: proximal-distal pattern formation involved in metanephric nephron development; proximal/distal metanephric nephron patterning
Parent terms: is a proximal/distal pattern formation involved in nephron development; is a pattern specification involved in metanephros development; part of metanephric nephron development
Aspect: biological process
Evidence codes: IEA electronic annotation

Genes annotated directly (2):
- IRX1 (iroquois homeobox 1): involved in, IEA
- IRX2 (iroquois homeobox 2): involved in, IEA
